Organism: Macaca mulatta
Source: Gene Ontology annotations
Aspect: biological process
Evidence codes: IBA biological aspect of ancestor; IEA electronic annotation

Genes annotated directly (3):
- ATG13 (autophagy related 13): involved in, IEA; IBA
- NIPSNAP1 (nipsnap homolog 1): involved in, IEA; IBA
- NIPSNAP2 (nipsnap homolog 2): involved in, IEA; IBA

Genes annotated directly: involved in, IBA (24):
- ATG10 (autophagy related 10)
- ATG4A (autophagy related 4A cysteine peptidase)
- ATG4C (autophagy related 4C cysteine peptidase)
- ATG5 (autophagy related 5)
- ATG9A (autophagy related 9A)
- ATG9B (autophagy related 9B)
- BECN2 (beclin 2)
- BNIP3 (BCL2 interacting protein 3)
- F7C0Z6
- F7HI62
- GABARAP (GABA type A receptor-associated protein)
- GABARAPL1 (GABA type A receptor associated protein like 1)
- GABARAPL2 (GABA type A receptor associated protein like 2)
- LOC702827 (gamma-aminobutyric acid receptor-associated protein)
- LOC716637 (putative E3 ubiquitin-protein ligase RNF144A-A)
- LRBA (LPS responsive beige-like anchor protein)
- MAP1LC3A (microtubule associated protein 1 light chain 3 alpha)
- MAP1LC3B (microtubule associated protein 1 light chain 3 beta)
- MAP1LC3C (microtubule associated protein 1 light chain 3 gamma)
- SNX30 (sorting nexin family member 30)
- SNX7 (sorting nexin 7)
- ULK1 (unc-51 like autophagy activating kinase 1)
- ULK2 (unc-51 like autophagy activating kinase 2)
- ULK3 (unc-51 like kinase 3)

Genes annotated directly: involved in, IEA (12):
PINK1, PHB2, RIMOC1, CLEC16A, OGT, ARHGAP26, EIF2S1, ARFIP2, NIPSNAP3B, VCP, UBXN6, NIPSNAP3A

Genes annotated directly: involved in, IBA; IEA (9):
- AMBRA1 (autophagy and beclin 1 regulator 1)
- ATG14 (autophagy related 14)
- ATG4B (autophagy related 4B cysteine peptidase)
- ATG4D (autophagy related 4D cysteine peptidase)
- ATG7 (autophagy related 7)
- BECN1 (beclin 1)
- LOC716188
- PRKN (parkin RBR E3 ubiquitin protein ligase)
- SQSTM1 (sequestosome 1)

Further genes annotated to more specific terms (3):
- HDAC6 (histone deacetylase 6)
- MFN2 (mitofusin 2)
- OPTN (optineurin)

GO term: mitophagy
The selective autophagy process in which a mitochondrion is degraded by macroautophagy.
Identifier: GO:0000423
Synonyms: macromitophagy
Parent terms: is a autophagy of mitochondrion; is a macroautophagy
Child terms with annotated genes: type 2 mitophagy (4)
